microRNA set: positive regulation of ceramide biosynthetic process
Species: Mus musculus
Database: miEAA, miRPathDB GO Biological process mature

microRNAs (6):
mmu-miR-125b-2-3p, mmu-miR-148a-3p, mmu-miR-148b-3p, mmu-miR-152-3p, mmu-miR-1960, mmu-miR-201-5p
